microRNA set: COQ5
Species: Homo sapiens
Database: miEAA, NPInter mature

microRNAs (13):
hsa-miR-3201, hsa-miR-34b-3p, hsa-miR-579-3p, hsa-miR-205-3p, hsa-miR-124-3p, hsa-miR-654-3p, hsa-miR-767-3p, hsa-miR-640, hsa-miR-151a-3p, hsa-miR-1305, hsa-miR-626, hsa-miR-506-3p, hsa-miR-421
